Organism: Homo sapiens
Source: Harmonizome dataset GAD Gene-Disease Associations
Set type: disease
Association: gene-disease associations curated from genetic association studies
Measurement: genetic association by data aggregation from genome-wide association and other genetic association studies

Genes (221):
CRNKL1 CDH13 FARS2 LEPR NMNAT2 PPP4R3A MYO16 CDH10 PLCL2 NVL SLC35F1 PARVA SULF2 SHTN1 NCOA7 POMC KDM4C NOS3 LMNTD1 ARNT2 CFAP77 NXPH2 NLRP9 AMPD1 GPR137C
CAMTA1 DRC4 ERC2 ADAM19 TNF GNA15 BIVM SGCD E2F3 CYP2C9 GRIN2B BMP6 FHIT CD3E NIPAL4 SPEN POU2AF1 TBC1D5 SERPINE3 GLI3 MTUS2 PLXDC2 NPR3 SHC4 PTPRD
DOCK8-AS1 ST8SIA2 VWA3B UPB1 NEDD4 ITPR1 DCLK2 IQSEC3 GABRB2 CCNJL GPR39 ANK2 SIPA1L3 KIAA1217 CPNE7 ERICH3 ADGRE1 HS3ST4 KCNE1 OTUD7A DBN1 ARSG IFRD1 SERAC1 OSM
GAP43 GRID2 DOCK8 SYNJ2 DOCK9 GNAQ LAMC3 TTC6 GRK2 FGF14 CDH2 CNTN5 ARHGAP15 ABCB1 IGF2BP2 STRN3 GPATCH2 FOCAD NALCN STK32A IMMP2L AGTR1 FBXL7 FRMD6 PTHLH
PIGN ROR1 LRRC69 IFNG NTM HIBADH KIRREL3 ADCY9 MMP2 TRAPPC9 RANBP17 STAMBPL1 CFAP65 STXBP5 CNTNAP2 TRAPPC11 TNS1 SFSWAP CD74 ATXN1 JADE2 MOB3B USP22 ETAA1 SDK1
UGT1A1 AK5 MTPN RELCH USP3 AKAP7 RCL1 AHCYL2 CNOT2 STXBP6 TRIM33 ADRB1 BMAL1 CABIN1 PRDM7 VSTM1 CPM CFAP61 PAPPA MECOM DOCK2 PPP1R9B RHBDL1 MUC16 SMYD3
CDH15 NDUFB10 LARGE1 TGFBR3 IL10 HCFC2 EGFLAM CELF2 ARVCF IL6 ANPEP HCP5 SCIN GRK5 GPM6A RGS5 ADRB2 ACE BMPER AGT LIFR ARHGEF28 NLRP4 ADAMTS12 LEP
MALRD1 ANKRD11 CDK10 CYP2D6 KRT74 APPBP2 ATE1 SDF2L1 SYCP1 LMTK1 SLC6A19 CD14 GABRP PPP2R2B DCBLD1 C1QTNF6 VEGFA LYST KCNU1 MPPED2 TGFB1 DLG2 CNGB3 KCNQ3 PPP1R1A
DLGAP1 TENM2 ACO1 TUBGCP3 ANO4 CMTM7 MC1R SRFBP1 CLU FAM135B CHRNA6 EDN1 RASGEF1C C7 FOXN3 RPS6KA2 VKORC1 ADRA2C CDKAL1 CDC42BPA LRIG3

Gene list: heart failure
